receptor clustering
Homo sapiens, miEAA, miRPathDB GO Biological process mature

microRNAs (3):
- hsa-miR-155-5p
- hsa-miR-199a-5p
- hsa-miR-574-3p
